Gene set: Postsynapse
Species: Homo sapiens
Database: Harmonizome dataset COMPARTMENTS Curated Protein Localization Evidence Scores 2025
Link: http://amigo.geneontology.org/amigo/term/GO:0098794
Set type: cellular component
Association: protein-cellular component associations by integrating evidence from manual literature curation
Measurement: association by literature curation

Genes (337):
CACNA1C CHRNA5 UTRN SIGMAR1 FRMPD4 CHRNB2 CHRNB3 CHRNB1 ZC4H2 ZNF804A ARF4 CHRNA6 PTCHD1 SYNE1 KPTN RAPSN LNX1 APP CHRNG PCDH8 CHRNE SPOCK1 CHRNA2 TANC2 DGKI
CHRM4 PLPPR4 METTL5 PPP3CA SHC4 CHRNB4 CHRM1 CHRM5 ANKS1B CABP1 ACTN2 PPFIA2 SMCR8 CRIPT CORIN GPR179 RPL38 RPL30 CTTNBP2 TRPV1 DTNBP1 ARHGAP32 FABP5 GRIA1 MUSK
DTNB MAGED4 CDK5R1 EPHB2 CNTN2 STRN TENM2 FAM81A TPPP GRM7 RHOG DNAJA3 TSC2 GNAQ MYO9B GIT1 IQSEC3 STX4 RHEB NSMF INSYN2A INSYN1 ADGRB1 PLCB3 MYH10
RPL14 PRKCG CDK5 CBLN1 RAB11A PTPRS ASIC1 SRGAP2 ARC USP6 DIP2A SEMA4C CNIH2 CNIH3 NEURL1 RPS3 MAGI2 SYT17 PTPRU RPS18 RPS19 CHRND LRRTM2 LRRTM1 KCND2
GPR158 PDLIM5 PDLIM4 PDZD2 SH2D5 RPLP0 ARHGEF7 NETO1 RPS14 RPS13 IL1RAPL1 GABRB2 ZDHHC12 ZDHHC15 ERBB4 DNM2 DNM3 SLC6A4 RAB3A RNF112 AGER RPL7 CHRFAM7A HIP1 ARFGEF2
F2R AGO2 RPL8 ATAD1 DISC1 GPER1 ABL1 KCNC2 ABI2 ADCY8 SWAP70 SIPA1L1 ACTN4 SRCIN1 GABRB3 CPEB4 CALY FMR1 RGS14 LHFPL3 NLGN4X CYP46A1 DOCK10 NR1D1 RPL12
CHRNA1 MAPT DYNLL2 TMEM108 CHRNA3 SYAP1 LIMK1 INPP4A RPS25 RPS27 POTEF DOCK1 DRD1 DLG5 NLGN1 FYN FCGR2B NETO2 KCTD16 MTMR2 LRRC7 GRIN3A LRFN5 CALB1 KCTD12
LRRC4 RTN1 RAB4A CAMK1 CLTB CLTA LRFN1 LRFN2 LRFN4 GRIA4 EPHA4 NRP2 SCRIB DNAJC6 AKAP5 NTRK2 KCNC4 NLGN4Y P2RY1 ADD3 GSG1L SLC1A1 GRID2 GRID1 HIP1R
SHANK3 NEDD4 SHANK2 SHANK1 ADD2 ADD1 ACP4 INSYN2B PRKAR2B GIPC1 DLGAP2 DLGAP3 USP8 DLGAP1 DLGAP4 STX12 NLGN2 KCND3 KCND1 CACNG4 ATP2B4 CACNG2 CLSTN3 CLSTN1 PRR7
ADGRB3 DAGLA LZTS1 LZTS3 KCNA4 SAMD14 C1QA C1QC PICALM GPHN NLGN3 SYT12 PTK2B GRIPAP1 ARHGAP44 ABI3 NSF PTK2 GRIA3 RPH3A PRNP ANK3 PICK1 RNASE1 ARHGEF9
CDH2 GRM1 MPP3 MPP2 KCNC3 GRIN2D GRIN2A GRIN2C GRIN2B APBA2 SYNDIG1 GAP43 GABRE KCNC1 RAB8A GRM5 SLITRK3 ADAM22 GRIK5 GRIK4 SLC8A2 GRIK1 GABRG1 GABRG2 GABRG3
DLG1 SHISA6 SLC8A3 SLC8A1 RHOA SLITRK1 OPHN1 CTNND2 NEFL NEFM CACNG7 CACNG3 CACNG8 MAPK8IP2 APBA3 GRIN3B HOMER1 SHISA9 RGS7BP RTN3 RTN4 ZDHHC2 KCNB1 CLSTN2 CACNG5
HOMER3 HOMER2 PPP1R9A KCNN2 SORCS3 SYNPO RAB5A SHISA8 SEZ6 KALRN NANOS1 PPP1R9B GRIK3 CAMK2D CDC42 INA LRRC4C USP50 LRRC4B SHISA7 C1QB LLGL1 APBA1 STX3 KCNMA1
ADGRA1 GABRA5 CAMK2G CAMK2A CAMK2B GRIA2 GABRA2 GABRA3 GABRA1 GABRA6 GABRA4 GPRIN1
